Transcription factor: ZNF263 (zinc finger protein 263)
Species: Homo sapiens
Database: ChEA3 tissue library, pancreas
Content: genes co-expressed with the factor in samples of this tissue

Co-expressed genes (300):
ZNF304 AMFR GZF1 GCC1 CEBPG FAM168B ZRANB1 EXOC8 BAG5 FEM1B HSPA13 MSANTD4 MATR3 HAPSTR1 ALKBH5 EAF1 EIF4B SDE2 CDV3 SMU1 XRCC6 ECPAS PPP1R15B CANX FAM169A
SLC25A46 TMED7 ANKRD13C TOMM70 NAA30 POLR2B AP1AR DHX9 COG3 PRDM4 MIB1 PPP4R2 ZZZ3 RAD23B ZFP91 AZIN1 SERINC1 PEX5 RRAGD TNPO1 GPRIN1 HIPK3 HSPA9 FXR2 ITCH
MAPK6 NR1D2 LIN7C COPB1 ARPP19 DYRK1A DNAJC14 USP38 CAPN7 STX3 FAM199X PPP1R8 YRDC UBE3A ZNF639 UFM1 BLTP3B SARS1 GTF3C4 FBXW11 NUP58 RNF6 TYW2 RRN3 HNRNPC
SLC71A1 BZW1 ZNF24 ZNF229 ZBTB6 PITHD1 GOLGA5 GPRASP2 OTUD3 BTBD1 LEMD3 CAND1 RLIM LSM14B RTL6 TMEM132D LHFPL4 IPPK ZSCAN12 RANBP6 RAB3GAP1 SELENOI SP3 FYTTD1 DNAJC3
CAMSAP1 SEC22C POGK ZNF776 TBK1 ATXN1L ZC3H12C SOCS5 ZNF510 CCNY SOCS7 RBM27 ZNF329 SS18 ICMT TXNDC5 CHUK PALS2 TEF AFG3L2 TXLNA CCNT1 ZNF697 AFTPH AAGAB
THAP12 WDR37 HNRNPK TAF5L PPP6R3 CSDE1 ZNF317 EIF4H UBQLN1 PRKAR1A MIER3 SMCR8 DDX24 KLHL11 SLC39A7 KBTBD4 SCAF8 SNX30 SF3B1 RIMBP3C TWF1 FBXO33 EPC2 FUBP1 SLC3A2
VCP MIEF1 TRIM23 FAM76B YME1L1 PRPF19 SLC9D1 IFT70A CHST10 WDR33 ASNSD1 UNC119B SLC30A9 MOAP1 FAN1 ATP6V1A STARD7 GPAT4 BPNT2 SLC39A9 TMEM170B E2F6 RETREG2 SOCS4 VPS18
TMEM167B PTPN11 SMAD4 CRY1 RBM12 ASB1 ATMIN SLC2A13 FBXL5 KCMF1 TRIM37 CLGN MTMR6 POLR2M ATAD1 CSNK1A1 PPP1CB TMED2 XPO4 SAMD8 THAP9 STAG1 TCEA1 SUCO THAP5
KLHL15 UHMK1 SMIM13 TFIP11 RAB39B PLEKHF2 NECAP1 RMND5A UBE3C OSGIN2 ETF1 ENSA HYOU1 FUBP3 MARCHF7 SRP54 TRIM35 RGS22 CYP51A1 SGPP1 TRAPPC10 TBC1D12 ARL8B BCL2L13 ZDHHC17
TADA2B NRSN1 PLCL2 CMTR2 TARS1 ZIK1 BTBD3 PCDHAC1 DNAJB14 MAPRE1 SRXN1 SAR1A WDR45B SLC25A32 TMX2P1 RC3H2 SAP30L ARMCX5 SPCS3 NCKAP1 C2orf69 ZNF543 ILRUN ZNF518B C9orf72
MCFD2 KLHL12 SEC61A1 SPOPL SF3B2 ZNF664 RAB21 DHX15 PIKFYVE PLEKHB2 EFL1 ZNF354C EML5 CSRNP1 CYLD BAHD1 GNA13 ENPP4 WDR47 CEP120 TRAPPC8 ASB7 CDS2 ZFYVE9 ADO
LRRC47 CBFB CLTC YKT6 IBTK KLHDC10 KCTD2 SOCS6 MAP3K2 ABHD10 ZYG11B GOLM2 ACP3 FBXO21 GFM1 ZDBF2 CEBPZ API5 TMEM167A DCLRE1A SCRN1 SYT4 ZNF365 PNMA2 SIPA1L2
